peroxidase activity
Macaca mulatta, Gene Ontology annotations

Catalysis of the reaction: a reduced substrate + ROOH = an oxidized substrate + ROH + H2O.

Identifier: GO:0004601
Synonyms: peroxidase reaction
Parent terms: is a antioxidant activity; is a oxidoreductase activity, acting on peroxide as acceptor
Child terms with annotated genes: catalase activity (2); glutathione peroxidase activity (20); thiocyanate peroxidase activity (2); phospholipid-hydroperoxide glutathione peroxidase activity (4); NADPH peroxidase activity (1); peroxiredoxin activity (8); lactoperoxidase activity (2); haloperoxidase activity (1)
Aspect: molecular function
Evidence codes: IBA biological aspect of ancestor; IEA electronic annotation

Genes annotated directly (2):
- PXDN (peroxidasin): enables, IEA; IBA
- PXDNL (peroxidasin like): enables, IEA; IBA

Genes annotated directly: enables, IEA (19):
- A0A5F8AKU6
- DUOX1 (dual oxidase 1)
- DUOX2 (dual oxidase 2)
- EPX (eosinophil peroxidase)
- GPX1 (glutathione peroxidase 1)
- GPX2 (glutathione peroxidase 2)
- GPX3 (glutathione peroxidase 3)
- GPX4 (glutathione peroxidase 4)
- GPX7 (glutathione peroxidase 7)
- GPX8 (glutathione peroxidase 8 (putative))
- LPO (lactoperoxidase)
- MB (myoglobin)
- PRDX1 (peroxiredoxin 1)
- PRDX2 (peroxiredoxin 2)
- PRDX5 (peroxiredoxin 5)
- PTGS1 (prostaglandin-endoperoxide synthase 1)
- PTGS2 (prostaglandin-endoperoxide synthase 2)
- SESN2 (sestrin 2)
- TPO (thyroid peroxidase)

Genes annotated directly: enables, IBA; IEA (4):
GPX6, MPO, GPX5, PRDX6

Further genes annotated to more specific terms (16):
GSTK1, LTC4S, ALOX5AP, GSTP1, GSTM4, TXNRD1, PARK7, PRDX3, CLIC2, CP, MGST2, MGST1, PRDX4, MGST3, CAT, PTGES
